# interleukin-18 receptor binding

Organism: Macaca mulatta
Source: Gene Ontology annotations
Aspect: molecular function
Evidence codes: IEA electronic annotation

Binding to an interleukin-18 receptor.

Genes annotated directly (1):
- IL18 (interleukin 18): enables, IEA

Identifier: GO:0045515
Parent terms: is a cytokine receptor binding
